Organism: Saccharomyces cerevisiae
Source: TFLink, small-scale evidence

Targets (23):
- ANT1 (Ant1p): array technology/partial DNA sequence identification by hybridization,chromatin immunoprecipitation assay,electrophoretic mobility shift assay,tag visualisation by enzyme assay,western blot [Yeastract]; PMID 24170807, 17551510, 12071844, 30073202
- CIT1 (citrate (Si)-synthase CIT1): northern blot [Yeastract]; PMID 9774671, 24170807
- CRC1 (carnitine:acyl carnitine antiporter): array technology/partial DNA sequence identification by hybridization,chromatin immunoprecipitation assay,northern blot [Yeastract]; PMID 9774671, 30073202, 17551510, 24170807, 18285336
- CTA1 (catalase A): array technology/partial DNA sequence identification by hybridization,chromatin immunoprecipitation array,chromatin immunoprecipitation assay,northern blot,reverse transcription pcr,tag visualisation by enzyme assay,western blot [Yeastract]; PMID 8972187, 15343339, 12071844, 30073202, 17551510, 24170807 and 3 more
- DCI1 (putative dodecenoyl-CoA isomerase DCI1): array technology/partial DNA sequence identification by hybridization,northern blot [Yeastract]; PMID 17551510, 24170807, 9774671
- ECI1 (dodecenoyl-CoA isomerase): array technology/partial DNA sequence identification by hybridization,chromatin immunoprecipitation assay,northern blot [Yeastract]; PMID 9774671, 18285336, 24170807, 17551510
- EEB1 (medium-chain fatty acid ethyl ester synthase/esterase): array technology/partial DNA sequence identification by hybridization,chromatin immunoprecipitation assay,northern blot [Yeastract]; PMID 24170807, 9774671, 30073202, 17551510
- FAA2 (medium-chain fatty acid-CoA ligase FAA2): array technology/partial DNA sequence identification by hybridization,chromatin immunoprecipitation array,chromatin immunoprecipitation assay,reverse transcription pcr [Yeastract]; PMID 15343339, 30073202, 17551510, 24170807, 20139423
- FOX2 (bifunctional hydroxyacyl-CoA dehydrogenase/enoyl-CoA hydratase FOX2): array technology/partial DNA sequence identification by hybridization,chromatin immunoprecipitation assay,northern blot,reverse transcription pcr [Yeastract]; PMID 9774671, 30073202, 17551510, 24170807, 20139423
- IFA38 (ketoreductase): northern blot [Yeastract]; PMID 9774671, 24170807
- INO1 (inositol-3-phosphate synthase INO1): chromatin immunoprecipitation assay,electrophoretic mobility shift assay [Yeastract]; PMID 10403405, 24170807, 30073202
- IZH2 (PAQR-type receptor): array technology/partial DNA sequence identification by hybridization,chromatin immunoprecipitation assay,northern blot [Yeastract]; PMID 9774671, 20385592, 17551510, 24170807, 18285336
- PDR1 (drug-responsive transcription factor PDR1): array technology/partial DNA sequence identification by hybridization,chromatin immunoprecipitation assay,electrophoretic mobility shift assay,tag visualisation by enzyme assay,western blot [Yeastract]; PMID 24170807, 17551510, 12071844, 30073202
- PEX11 (Pex11p): array technology/partial DNA sequence identification by hybridization,chromatin immunoprecipitation assay,northern blot [Yeastract]; PMID 9774671, 30073202, 17551510, 24170807, 18285336
- PEX25 (Pex25p): electrophoretic mobility shift assay [Yeastract]; PMID 24170807, 12709061
- POT1 (acetyl-CoA C-acyltransferase): array technology/partial DNA sequence identification by hybridization,chromatin immunoprecipitation assay,electrophoretic mobility shift assay,northern blot,western blot [Yeastract]; PMID 8972187, 9774671, 12071844, 30073202, 23088601, 17551510 and 3 more
- POX1 (acyl-CoA oxidase): array technology/partial DNA sequence identification by hybridization,chromatin immunoprecipitation assay,electrophoretic mobility shift assay,northern blot,reverse transcription pcr [Yeastract]; PMID 8972187, 9774671, 30073202, 17551510, 24170807, 18285336 and 1 more
- PTK1 (putative serine/threonine protein kinase PTK1): array technology/partial DNA sequence identification by hybridization,chromatin immunoprecipitation assay,electrophoretic mobility shift assay,northern blot,western blot [Yeastract]; PMID 8972187, 9774671, 12071844, 30073202, 23088601, 17551510 and 3 more
- SMK1 (mitogen-activated protein kinase SMK1): array technology/partial DNA sequence identification by hybridization,reverse transcription pcr [Yeastract]; PMID 19583587, 20385592, 24170807
- SPS18 (Sps18p): reverse transcription pcr,tag visualisation by enzyme assay [Yeastract]; PMID 19583587, 24170807
- SPS19 (2,4-dienoyl-CoA reductase (NADPH)): array technology/partial DNA sequence identification by hybridization,northern blot,reverse transcription pcr,tag visualisation by enzyme assay [Yeastract]; PMID 19583587, 10589836, 9774671, 17551510, 24170807, 20139423 and 1 more
- TES1 (palmitoyl-CoA hydrolase): array technology/partial DNA sequence identification by hybridization,northern blot [Yeastract]; PMID 17551510, 24170807, 9774671
- YJL218W (acetyltransferase): northern blot [Yeastract]; PMID 9774671, 24170807

Transcription factor: PIP2 (oleate-activated transcription factor PIP2)
